# hsa04950 Maturity onset diabetes of the young

Organism: Homo sapiens
Source: miEAA, miRWalk Pathways mature

microRNAs (29):
hsa-let-7b-5p, hsa-miR-1-3p, hsa-miR-101-3p, hsa-miR-10b-5p, hsa-miR-130b-3p, hsa-miR-192-5p, hsa-miR-196a-5p, hsa-miR-197-3p, hsa-miR-199b-5p, hsa-miR-19b-3p, hsa-miR-215-5p, hsa-miR-222-3p, hsa-miR-23a-3p, hsa-miR-24-3p, hsa-miR-26b-5p, hsa-miR-296-3p, hsa-miR-30a-5p, hsa-miR-320a-3p, hsa-miR-335-5p, hsa-miR-34a-5p, hsa-miR-34b-5p, hsa-miR-34c-5p, hsa-miR-449a, hsa-miR-524-5p, hsa-miR-629-5p,
hsa-miR-765, hsa-miR-766-3p, hsa-miR-9-5p, hsa-miR-92a-3p
